Transcription factor: ZNF599 (zinc finger protein 599)
Species: Homo sapiens
Database: ChEA3 tissue library, fibroblast
Content: genes co-expressed with the factor in samples of this tissue

Co-expressed genes (300):
CREG2, RP11-307A17.2, SHE, CYP1A2, C2orf81, PLA2G2D, TCF23, ACBD7, AC016712.1, ASB11, DCDC1, AC009967.3, AC110926.4, CCDC198, FER1L5, MPV17L, HAP1, ELOCP33, PDILT, RP11-382D8.5, HCAR1, LAT2, PRRG4, SERPINA10, RP1L1,
RP11-566K19.12, KRTAP9-6, SPATA6L, BCL2L14, IAPP, CCDC62, RNF125, ARHGAP15, CTD-2542C24.2, AGBL4, CDC20B, YWHAQP5, WFDC8, RP11-483G21.3, POTEC, IYD, NMUR1, RP11-74M13.4, SLC13A5, PLEKHD1, HYAL4, PRR19, DNAAF1, NWD1, CR1,
AP002962.1, ZNF674, TMEM105, PRSS27, PTPN7, CA1, CHCHD5, RP11-270M14.1, DIPK2B, RASSF6, ABCA13, CFAP107, FAM47E, IKZF3, ANXA13, STMND1, GGT6, MRLN, FRMPD1, TMC2, CYP46A1, PTPN3, AGXT, PKD1L2, CTC-281F24.3,
RCSD1, C4BPB, CLEC7A, PLIN5, SPATA31A7, FCN1, RP11-480I12.9, CRYBB2P1, CDH17, PDE6A, ZNF611, MS4A7, GTF2IP7, VSIG1, CATSPERG, HAMP, RPAIN, CFAP97D1, SLC30A2, MDS2, RP5-1000K24.2, ODAPH, RP11-153M7.3, AC016582.2, ACAP1,
RDH13, NYAP2, HOGA1, FBXW12, NLRP12, STRC, TRA2A, CYTH4, FAM227A, CFAP69, RP11-586D19.1, RP11-536C10.3, RP11-77H9.1, LY9, CSNK1A1, KHDC1, ART3, VWA5B1, CCL22, RSPH10B, FUT6, TRAPPC3L, RSPH10B2, ACSM2A, ZNF347,
C6orf62, SYT5, VENTXP4, ZNF396, EYS, RPL21P106, CHP1, CEACAM22P, GRAMD4P3, PIGR, F2RL3, ZNF283, SCIMP, SLFN12L, CAPZA1, RP11-339B9.1, SPN, LRRC25, MYCBPAP, MYLK3, MTCO1P25, APOC1P1, HTN1, EXOC3L2, ZNF793,
NDUFV2P1, CNBD2, AIPL1, MSH5, MEFV, UNC13C, LDHAL6CP, RP11-231P20.2, FABP2, TECRL, OTUD6A, AARD, TTC22, CYP4F3, UGT1A1, LRRC57, CFAP221, FAM153B, OSGEP, NOTO, MZB1, TRPM6, LYL1, AP5S1, KCNJ11,
ZDHHC8BP, POU2AF1, TTC16, NOS1, CA6, TOR1AIP2, SEC22B, VAV1, TMPRSS3, CTCFL, CLNK, AL353898.1, AC005281.1, PANO1, BOLL, AC156455.2, ZNF169, RAP2B, COL28A1, PAAF1, TNFSF14, RP11-809N15.3, KIR3DX1, AK7, CD96,
METTL21EP, SIDT1, TASL, CTD-2521M24.4, PINLYP, OR4A14P, TMPRSS12, N4BP2L2, CLN3, FCRL5, ATP10B, MPIG6B, HSCB, TMEM52B, STAP2, FRG2, ANKLE1, PPP2R5C, BPIFB1, CTD-2026D20.3, LILRA6, FRMPD3, OPRD1, TERB1, CD300LG,
CIROZ, FBXO15, PRSS40A, AP000347.2, TBL1XR1, ESR2, ONECUT3, TNFRSF9, TRIM73, TMEM239, CARD14, HMGB1P39, SRSF6, IMMP1L, C6orf163, GPRASP3, MYO1F, CTB-134H23.3, CCDC30, SAR1A, CCDC88B, XKR9, SDR42E1, ATP1A4, ZC3H12D,
ZNF157, FBXW10, NIBAN3, RP11-731J8.1, NOS2P3, KCNE1, RRN3P1, HTRA4, LINC03042, MYO18A, NLRP8, NCMAP, MYO15A, CLCN3P1, LIX1, MRPL49P1, BICC1, SIGLEC8, TMEM220, TBC1D27P, LILRB5, CH507-9B2.9, MANSC1, GYG2P1, CRTAM,
SLC19A3, ZNF442, SMPD3, HAVCR2, ASB4, CH17-472G23.2, MUC21, LSM12, RPL29P25, DIRAS2, AC025335.1, PCDHA4, TCAF2, SLC6A16, NXNL2, USP9YP3, FCRL2, SLC47A2, PDXDC2P, INGX, PSMD10P2, LILRA2, YAF2, ABHD1, RP11-572P18.1
